Plasmodium gallinaceum: curated Gene Ontology annotations
Source: UniProt-GOA
Evidence codes: IDA direct assay; ISS sequence or structural similarity

mitochondrial inner membrane (cellular component, GO:0005743)
- MT-CYB (Cytochrome b): located in, ISS

5'-methylthioadenosine deaminase activity (molecular function, GO:0090614)
- ADA (Adenosine deaminase): NOT enables, IDA PMID:19728741

adenosine deaminase activity (molecular function, GO:0004000)
- ADA: enables, IDA PMID:19728741
